# deoxyguanosine catabolic process

Organism: Saccharomyces cerevisiae S288C
Source: Gene Ontology annotations
Aspect: biological process
Evidence codes: IBA biological aspect of ancestor

The chemical reactions and pathways resulting in the breakdown of deoxyguanosine, a nucleoside consisting of the base guanine and the sugar deoxyribose.

Genes annotated directly (1):
- PNP1 (purine-nucleoside phosphorylase): involved in, IBA

Identifier: GO:0006161
Synonyms: deoxyguanosine breakdown; deoxyguanosine catabolism; deoxyguanosine degradation
Parent terms: is a 2'-deoxyribonucleoside catabolic process; is a purine deoxyribonucleoside catabolic process
